GO term: endonucleolytic cleavage in 5'-ETS of tricistronic rRNA transcript (SSU-rRNA, 5.8S rRNA, LSU-rRNA)
Species: Schizosaccharomyces pombe
Database: Gene Ontology annotations
Description: Endonucleolytic cleavage within the 5'-External Transcribed Spacer (ETS) of a tricistronic rRNA transcript that contains the Small Subunit (SSU) rRNA, the 5.8S rRNA, and the Large Subunit (LSU) rRNA in that order from 5' to 3' along the primary transcript. Endonucleolytic cleavage within the 5'-ETS of the pre-RNA is conserved as one of the early steps of rRNA processing in all eukaryotes, but the specific position of cleavage is variable.
Identifier: GO:0000480
Parent terms: is a endonucleolytic cleavage of tricistronic rRNA transcript (SSU-rRNA, 5.8S rRNA, LSU-rRNA); part of maturation of SSU-rRNA from tricistronic rRNA transcript (SSU-rRNA, 5.8S rRNA, LSU-rRNA)
Aspect: biological process
Evidence codes: IBA biological aspect of ancestor; IMP mutant phenotype

Genes annotated directly: involved in, IBA (8):
utp20 rcl1 utp23 utp18 esf2 rrp5 utp13 nop9

Shown not to apply (1):
- utp24 (rRNA endonuclease Utp24): involved in, IMP PMID:29641590
